Organism: Drosophila melanogaster
Source: FlyEnrichr library GO Biological Process GeneRIF Predicted zscore
Set type: genes predicted for the term from their co-expression with genes already linked to it

Genes (11):
vimar, cos, DIP2, Src42A, kug, snama, disp, trr, Ge-1, pod1, pds5

Gene list: axon regeneration (GO:0031103)
